Relations of Homo sapiens RANBP9 in MSigDB transcription factor motif sets, through Pathway Commons

RANBP9 has its expression controlled by AR; ESR1; FOXF2; FOXO4; LEF1; LMO2; NF1; NR3C1; PGR; SOX9; STAT6; TCF3.